Organism: Homo sapiens
Source: Harmonizome dataset GO Molecular Function Annotations
Set type: molecular function
Association: gene-molecular function associations from curated gene annotations
Measurement: association by literature curation

Genes (53):
- ATP1A1 (ATPase Na+/K+ transporting subunit alpha 1)
- ATP6V1B2 (ATPase H+ transporting V1 subunit B2)
- ATP6V1F (ATPase H+ transporting V1 subunit F)
- ATP6V1E1 (ATPase H+ transporting V1 subunit E1)
- ATP6V0C (ATPase H+ transporting V0 subunit c)
- ATP6V1H (ATPase H+ transporting V1 subunit H)
- ATP2B2 (ATPase plasma membrane Ca2+ transporting 2)
- ATP5PB (ATP synthase peripheral stalk-membrane subunit b)
- ATP1A3 (ATPase Na+/K+ transporting subunit alpha 3)
- FXYD2 (FXYD domain containing ion transport regulator 2)
- ATP8A1 (ATPase phospholipid transporting 8A1)
- ATP4B (ATPase H+/K+ transporting subunit beta)
- ATP1A2 (ATPase Na+/K+ transporting subunit alpha 2)
- ABCB11 (ATP binding cassette subfamily B member 11)
- ATP6AP1 (ATPase H+ transporting accessory protein 1)
- ATP6V1A (ATPase H+ transporting V1 subunit A)
- ATP1A4 (ATPase Na+/K+ transporting subunit alpha 4)
- ATP2C1 (ATPase secretory pathway Ca2+ transporting 1)
- TCIRG1 (T cell immune regulator 1, ATPase H+ transporting V0 subunit a3)
- ATP6V0D1 (ATPase H+ transporting V0 subunit d1)
- ATP2B1 (ATPase plasma membrane Ca2+ transporting 1)
- ATP2C2 (ATPase secretory pathway Ca2+ transporting 2)
- ATP5F1B (ATP synthase F1 subunit beta)
- ATP5F1A (ATP synthase F1 subunit alpha)
- ATP6V0A4 (ATPase H+ transporting V0 subunit a4)
- ATP5F1C (ATP synthase F1 subunit gamma)
- ATP7B (ATPase copper transporting beta)
- ATP6V1C2 (ATPase H+ transporting V1 subunit C2)
- ATP6V0A1 (ATPase H+ transporting V0 subunit a1)
- ATP6V0E1 (ATPase H+ transporting V0 subunit e1)
- ATP2B4 (ATPase plasma membrane Ca2+ transporting 4)
- ATP1B3 (ATPase Na+/K+ transporting subunit beta 3)
- ATP6V1G2 (ATPase H+ transporting V1 subunit G2)
- ATP2A3 (ATPase sarcoplasmic/endoplasmic reticulum Ca2+ transporting 3)
- ATP6V1G3 (ATPase H+ transporting V1 subunit G3)
- ATP2A2 (ATPase sarcoplasmic/endoplasmic reticulum Ca2+ transporting 2)
- ATP1B1 (ATPase Na+/K+ transporting subunit beta 1)
- ATP6V1E2 (ATPase H+ transporting V1 subunit E2)
- PCYOX1 (prenylcysteine oxidase 1)
- ATP5F1D (ATP synthase F1 subunit delta)
- ATP6V1C1 (ATPase H+ transporting V1 subunit C1)
- ATP5PO (ATP synthase peripheral stalk subunit OSCP)
- ATP6AP1L (ATPase H+ transporting accessory protein 1 like (pseudogene))
- ATP12A (ATPase H+/K+ transporting non-gastric alpha2 subunit)
- ATP6V0A2 (ATPase H+ transporting V0 subunit a2)
- ATP5F1E (ATP synthase F1 subunit epsilon)
- ATP2A1 (ATPase sarcoplasmic/endoplasmic reticulum Ca2+ transporting 1)
- ATP2B3 (ATPase plasma membrane Ca2+ transporting 3)
- ATP1B2 (ATPase Na+/K+ transporting subunit beta 2)
- ATP6V1G1 (ATPase H+ transporting V1 subunit G1)
- ATP7A (ATPase copper transporting alpha)
- ATP4A (ATPase H+/K+ transporting subunit alpha)
- ATP6V0E2 (ATPase H+ transporting V0 subunit e2)

Gene set: atpase activity, coupled to transmembrane movement of ions
Catalysis of the transfer of an ion from one side of a membrane to the other, driven by the reaction: ATP + H2O = ADP + phosphate. (Gene Ontology, GO_0042625)
Link: http://amigo.geneontology.org/amigo/term/GO:0042625
